Organism: Danio rerio
Source: ZFIN single-gene phenotypes, by affected structure or process
Aspect: biological process

Genes whose perturbation gives this phenotype (3):
- gli1 (GLI family zinc finger 1): (process quality) gli1<ts269/ts269> ZDB-PUB-081217-8
- gli2b (GLI family zinc finger 2b): (process quality) WT + MO3-gli2b ZDB-PUB-081217-8
- gli2a (GLI family zinc finger 2a): (process quality) WT + MO1-gli2a ZDB-PUB-081217-8

Phenotype: corticotropin hormone secreting cell differentiation
The process in which a relatively unspecialized cell acquires specialized structural and/or functional features of a corticotropic hormone secreting cell. An corticotropic hormone secreting cell is a basophil cell of the anterior pituitary that produces corticotropin.
Identifier: GO:0060128
Synonyms: adrenocorticotrophic hormone secreting cell differentiation; adrenocorticotropic hormone secreting cell differentiation; corticotrope differentiation; corticotroph differentiation
Parent terms: is a cell differentiation; part of adenohypophysis development
